Organism: Caenorhabditis elegans
Source: WormEnrichr library Coexpression Predicted GO Biological Process 2018
Set type: genes predicted for the term from their co-expression with genes already linked to it

Genes (137):
- abl-1 (F-actin binding domain-containing protein;Tyrosine-protein kinase;Tyrosine-protein kinase abl-1)
- aha-1 (Aryl hydrocarbon receptor nuclear translocator homolog)
- ain-2 (ALG-1)
- alg-2 (Protein argonaute-1)
- amx-1 (Lysine-specific histone demethylase 1B homolog)
- apr-1 (Adenomatous polyposis coli protein;Adenomatous polyposis coli protein-related protein 1)
- asd-1 (RRM domain-containing protein)
- atg-16.1 (Autophagic-related protein 16.1)
- bra-1 (MYND-type domain-containing protein)
- bub-3 (Mitotic checkpoint protein bub-3)
- cam-1 (Tyrosine-protein kinase receptor cam-1)
- capg-1 (Condensin complex subunit capg-1)
- capg-2 (CAP-G condensin subunit)
- cav-1 (Caveolin;Caveolin-1)
- cbp-1 (Protein cbp-1)
- cdc-25.2 (M-phase inducer phosphatase;M-phase inducer phosphatase cdc-25.2)
- cdh-4 (Cadherin-4)
- cdk-4 (Cyclin-dependent kinase 4 homolog)
- cdl-1 (Histone RNA hairpin-binding protein)
- cec-4 (Chromo domain-containing protein cec-4)
- ced-11 (Protein ced-11)
- ceh-20 (Homeobox protein ceh-20)
- cfz-2 (Frizzled-2)
- chd-3 (Chromodomain-helicase-DNA-binding protein 3 homolog)
- cht-1 (putative endochitinase)
- cls-3 (Protein CLASP-3)
- cnt-2 (Arf-GAP with ANK repeat and PH domain-containing protein cnt-2)
- coh-1 (Rad21/Rec8-like protein C-terminal eukaryotic domain-containing protein;Rad21_Rec8 domain-containing protein)
- crb-1 (uncharacterized protein)
- cst-1 (Serine/threonine-protein kinase cst-1 37kDa subunit)
- cya-1 (G2/mitotic-specific cyclin-A1)
- ddl-1 (WASH complex subunit homolog 3)
- dlg-1 (Disks large homolog 1)
- dpy-22 (Mediator of RNA polymerase II transcription subunit 12)
- dpy-27 (Chromosome condensation protein dpy-27)
- dsh-2 (DiSHevelled related)
- ebax-1 (SWIM-type domain-containing protein)
- efl-1 (E2F/DP family winged-helix DNA-binding domain-containing protein)
- efn-4 (Ephrin-4)
- emb-5 (Suppressor of Ty 6 homolog)
- epg-2 (Ectopic P granules protein 2)
- epg-7 (Autophagy-related protein 11 C-terminal domain-containing protein)
- eya-1 (Protein phosphatase eya-1)
- F33H2.3 (Acidic leucine-rich nuclear phosphoprotein 32-related protein 1)
- flh-1 (FLYWCH transcription factor 1)
- gei-4 (BZIP domain-containing protein)
- gex-2 (Cytoplasmic FMR1-interacting protein homolog)
- gfi-3 (Protein gfi-3)
- gfl-1 (YEATS domain-containing protein)
- git-1 (Arf-GAP domain-containing protein)
- ham-3 (SWI/SNF chromatin-remodeling accessory subunit 1)
- hcp-6 (Condensin-2 complex subunit hcp-6)
- hel-1 (Spliceosome RNA helicase DDX39B homolog)
- hid-1 (Protein HID1)
- hlh-2 (Helix-loop-helix protein hlh-2)
- hmg-1.2 (High mobility group protein 1.2)
- hmp-1 (Alpha-catenin-like protein hmp-1;Vinculin)
- hsp-3 (Heat shock 70 kDa protein C)
- hst-2 (Heparan sulfate 2-O-sulfotransferase hst-2)
- hst-6 (Heparan-sulfate 6-O-sulfotransferase)
- jmjd-2 (Lysine-specific demethylase 4)
- K05C4.9 (Protein zyg-11 homolog B)
- K11G12.6 (Lipase maturation factor)
- kin-32 (Inactive tyrosine-protein kinase kin-32)
- kle-2 (Condensin-2 complex subunit kle-2)
- ldb-1 (LIM domain-binding protein 1;LIM interaction domain-containing protein)
- let-413 (PDZ domain-containing protein;Protein Scribble homolog let-413)
- let-418 (Protein let-418)
- lgl-1 (Lethal giant larvae homologue 2 domain-containing protein)
- lin-35 (Retinoblastoma-like protein homolog lin-35)
- lin-53 (putative histone-binding protein lin-53)
- lrk-1 (Leucine-rich repeat serine/threonine-protein kinase 1)
- lsy-12 (Histone acetyltransferase lsy-12)
- lsy-2 (Zinc finger protein lsy-2)
- mab-20 (Semaphorin-2A)
- magi-1 (Guanylate kinase;Membrane-associated guanylate kinase, WW and PDZ domain-containing protein 2;PDZ domain-containing protein)
- mcm-7 (DNA replication licensing factor MCM7)
- mec-8 (RRM domain-containing protein)
- met-1 (Histone-lysine N-methyltransferase)
- mtm-3 (Phosphatidylinositol-3,5-bisphosphate 3-phosphatase MTMR3)
- myrf-2 (Myelin regulatory factor homolog 2, N-terminal)
- mys-2 (Histone acetyltransferase)
- nrde-3 (Nuclear RNAi defective-3 protein)
- nsy-1 (Mitogen-activated protein kinase kinase kinase nsy-1;mitogen-activated protein kinase kinase kinase)
- pak-1 (Serine/threonine-protein kinase pak-1)
- panl-3 (PAN2-PAN3 deadenylation complex subunit PAN3)
- pap-1 (Poly(A) polymerase)
- pat-3 (Integrin beta pat-3)
- pbrm-1 (Bromo domain-containing protein;HMG box domain-containing protein)
- peli-1 (Protein pellino)
- pen-2 (Gamma-secretase subunit pen-2)
- pix-1 (SH3 domain-containing protein)
- pkn-1 (protein kinase C)
- pole-4 (Transcription factor CBF/NF-Y/archaeal histone domain-containing protein)
- rbr-2 (Lysine-specific demethylase rbr-2)
- rgr-1 (Mediator of RNA polymerase II transcription subunit 14)
- rme-6 (Receptor-mediated endocytosis protein 6)
- sam-10 (Single-stranded DNA-binding protein homolog sam-10)
- sax-3 (Protein sax-3)
- sdc-1 (C2H2-type domain-containing protein;Zinc finger protein sdc-1)
- sdn-1 (Syndecan;putative syndecan)
- set-1 (Histone-lysine N-methyltransferase set-1;SET domain-containing protein)
- set-2 (Histone-lysine N-methyltransferase set-2)
- sex-1 (Steroid hormone receptor family member cnr14)
- skp-1 (mammalian SKIP (Ski interacting protein) homolog)
- sli-1 (E3 ubiquitin-protein ligase CBL)
- snfc-5 (SWI/SNF Subunit INI1 DNA binding domain-containing protein)
- sop-2 (Polycomb protein sop-2;SAM domain-containing protein)
- sor-1 (Sop-2-related protein 1)
- spc-1 (Spectrin alpha chain)
- spr-4 (Suppressor of presenilin protein 4)
- src-1 (Tyrosine protein-kinase src-1)
- sup-26 (RRM domain-containing protein)
- sur-2 (Mediator of RNA polymerase II transcription subunit 23)
- swan-1 (WD_REPEATS_REGION domain-containing protein)
- swsn-1 (SANT domain-containing protein;SWI/SNF complex subunit SMARCC2;SWIRM-assoc_1 domain-containing protein)
- swsn-2.2 (SWI/SNF chromatin-remodeling accessory subunit 2)
- syd-2 (Liprin-alpha)
- syf-3 (Pre-mRNA-splicing factor Syf1/CRNKL1-like C-terminal HAT-repeats domain-containing protein)
- syg-2 (Nephrin;Synaptogenesis protein syg-2)
- sys-1 (Beta-catenin homolog sys-1)
- tag-72 (mRNA cap guanine-N(7) methyltransferase)
- tam-1 (RING-type domain-containing protein)
- tba-1 (Tubulin alpha chain)
- ten-1 (EGF-like domain-containing protein;Teneurin-1;Tox-GHH domain-containing protein)
- top-2 (DNA topoisomerase 2 top-2)
- tsp-21 (Tetraspanin-21)
- uggt-1 (UDP-Glucose Glycoprotein glucosylTransferase)
- unc-37 (Transcription factor unc-37)
- unc-40 (Netrin receptor unc-40)
- unc-84 (Nuclear migration and anchoring protein unc-84)
- vav-1 (Protein vav;Protein vav-1)
- wdr-5.1 (WD repeat-containing protein wdr-5.1)
- wts-1 (Serine/threonine-protein kinase WARTS homolog)
- Y105C5A.1 (ELM2 domain-containing protein)
- Y34B4A.2 (UV radiation resistance-associated gene protein-like)
- zen-4 (Kinesin-like protein)

Gene set: vesicle-mediated transport to the plasma membrane (GO:0098876)
